RASSF1-AS1
Homo sapiens, Enrichr library lncHUB lncRNA Co-Expression

Set type: genes whose expression correlates most with the named gene across public RNA-seq samples
Resource: https://amp.pharm.mssm.edu/lnchub/

Genes (100):
ADGRE2, AKNA, ARHGAP9, ARMH1, ARRDC5, ATG16L2, ATP8B4, BAHCC1, BIN2, BTBD18, BTK, C11orf21, C16orf54, CARD8, CCDC200, CD33, CEACAM4, CLEC12A, CNTRL, CSF3R, DENND3, DENND4B, DNAH1, DOCK2, DOCK8,
DOK3, DPEP2, EBLN2, FAM186B, FAM229A, FAM78A, FES, FLT3, FMNL1, GAB3, GAPT, GOLGA8H, GOLGA8K, GOLGA8N, GOLGA8O, GOLGA8Q, GOLGA8R, GOLGA8T, GRK2, HSH2D, IKZF1, INPP5D, IRAK3, ITGA4, LAIR1,
LAT2, LINGO3, LYL1, MACROH2A1, MPO, MYO1F, NCKAP1L, NFE2, NPIPB5, NPIPB6, NPIPB8, NPIPB9, NRROS, NUTM2G, P2RX1, P2RY8, PARVG, PEAK3, PIK3R6, PLCB2, PLEK, POLG2, PRAM1, PRSS57, RAB37,
RAB44, RASGRP2, RASGRP4, RASSF1, RGS18, S100Z, S1PR4, SEC31B, SIRPB2, SLC22A16, SPDYE21, SPDYE6, SPDYE8, SPDYE9, SPN, SPNS3, SYNE3, TEC, TEX52, TMEM71, TSPAN32, TSSK3, TSSK4, VSTM1, ZNF70
